Organism: Homo sapiens
Source: Human Reference Atlas ASCT+B tables
Organ: allen brain
References: Bakken, Trygve E et al. 2021. “Comparative Cellular Analysis of Motor Cortex in Human, Marmoset and Mouse.” Nature 598 (7879): 111–19. https://doi.org/10.1038/s41586-021-03465-8.; https://doi.org/10.1038/s41586-021-03465-8

Gene markers (2):
EGF, THSD7B

Cell type: Inh L1-5 VIP PHLDB3, allen brain
Located in: Primary motor cortex
